Disease: hypomyelinating leukodystrophy 6
Species: Rattus norvegicus
Database: Rat Genome Database disease ontology annotations
Description: A hypomyelinating leukodystrophy characterized by infant or early childhood onset of delayed motor development and gait instability, followed by extrapyramidal movement disorders, progressive spastic tetraplegia, ataxia, hypomyelination, cerebellar atrophy, and atrophy or disappearance of the putamen that has material basis in heterozygous mutation in the TUBB4A gene on chromosome 19p13.
Identifier: DOID:0060798
Synonyms: H-ABC; HABC; HLD6; hypomyelinating leukodystrophy with atrophy of the basal ganglia and cerebellum; hypomyelination with atrophy of basal ganglia and cerebellum
Parent terms: is a autosomal dominant disease; is a hypomyelinating leukodystrophy
Evidence codes: ISO sequence orthology; ISS sequence or structural similarity

Genes annotated directly (1):
- Tubb4a (tubulin, beta 4A class IVa): ISO from OMIM; ISO from ClinVar PMID:16199547; ISS from MouseDO
